# CAMK2B

Organism: Homo sapiens
Source: Harmonizome dataset NURSA Protein-Protein Interactions
Set type: interacting protein
Association: protein-protein associations by co-occurrence of proteins in complexes recovered using IP-MS
Measurement: protein complex by immuno-precipitation followed by mass spectrometry

calcium/calmodulin-dependent protein kinase II beta. The product of this gene belongs to the serine/threonine protein kinase family and to the Ca(2+)/calmodulin-dependent protein kinase subfamily. Calcium signaling is crucial for several aspects of plasticity at glutamatergic synapses. In mammalian cells, the enzyme is composed of four different chains: alpha, beta, gamma, and delta. The product of this gene is a beta chain. It is possible that distinct isoforms of this chain have different cellular localizations and interact differently with calmodulin. Alternative splicing results in multiple transcript variants. [provided by RefSeq, May 2014] (NCBI Entrez Gene Database, 816)

Genes (2):
CAMK2G, CAMK2D

Link: http://www.ncbi.nlm.nih.gov/gene/816
